Disease: inflammatory myofibroblastic tumor
Species: Mus musculus
Database: Alliance of Genome Resources disease annotations
Description: A mesenchymal cell neoplasm that has material basis in myofibroblastic cells admixed with inflammatory cells.
Identifier: DOID:0050905
Synonyms: myofibroblastic tumor
Parent terms: is a mesenchymal cell neoplasm
Evidence codes: IEA electronic annotation

Associated genes (1):
- Ranbp2 (RAN binding protein 2): implicated via orthology, IEA based on RANBP2 (Hsa)
